C-terminal protein amino acid modification (GO:0018410)
Caenorhabditis elegans, WormEnrichr library GO Biological Process GeneRIF Predicted zscore

Set type: genes predicted for the term from their co-expression with genes already linked to it

Genes (200):
C54C8.12, Y54G9A.9, dxbp-1, T19H5.4, agt-1, lmtr-2, F15E6.4, W09G3.1, swan-1, set-1, ulp-3, W02D9.6, bra-1, C01G6.3, W08A12.2, Y48G1A.7, ubc-3, arx-5, aly-1, lin-52, copz-1, dnj-14, F38B7.3, nmad-1, cup-2,
ZK973.9, skr-19, his-72, asd-1, chdp-1, srp-2, nlp-39, C35D10.17, M163.1, pabp-2, bath-9, elof-1, clec-147, Y25C1A.14, F56D6.8, F15A4.10, F56D6.9, ZK1053.4, dct-8, skr-1, cec-8, rab-14, T21E8.4, cht-1, tsr-2,
H04D03.6, did-2, gtsf-1, atz-1, C06E1.1, skr-21, T12D8.5, inx-2, F14D2.5, C17E7.12, lsy-13, rpc-11, C25G4.2, W03C9.5, pvf-1, ilys-3, C07D10.5, alkb-7, ztf-13, fbxb-8, popl-4, wac-1.2, F15E6.3, dnc-5, T24B8.3,
aly-3, cpg-8, cnc-7, F07F6.8, lido-9, T20D3.6, ZK930.2, T05H10.4, lsm-5, hel-1, F43G6.10, C39B5.2, ubc-16, T12D8.10, nono-1, mxl-2, M02B7.7, cyn-13, htz-1, unc-37, dct-7, dct-1, nadk-1, smr-1, snr-5,
F59C12.3, F33H2.3, K02B7.3, moa-2, D2089.8, ntl-2.1, tipn-1, B0546.4, rrsr-1, Y41E3.8, rpl-41.1, egc-1, ccdc-12, elb-1, F13E6.1, F48F7.6, die-1, snr-3, epg-6, sra-14, moag-4, fbxa-135, flwr-1, Y38F2AL.6, Y105E8B.6,
Y66D12A.8, K11H12.1, dhs-26, JC8.4, rpl-38, hmg-11, Y48G1C.6, B0205.8, ife-2, vps-2, F18C5.10, Y82E9BR.17, spex-3, lido-13, F54D5.5, F35H10.5, F55B11.4, Y43F4B.10, C35E7.5, tag-281, mrpl-40, cpi-2, C35B1.4, inx-3, cec-4,
mtq-2, M199.9, caap-1, Y69A2AR.28, C38D4.10, C37A5.3, T23G7.3, F27C1.4, F29A7.6, lsm-4, tass-1, M04F3.4, C56A3.10, cnc-2, T23C6.4, hil-1, rnp-6, C05D9.7, F53E10.1, znf-593, F26A3.1, rnst-2, fbxc-51, F43G6.7, B0336.13,
lido-12, cav-1, rpb-11, snrp-3, rpb-12, sex-1, dib-1, kbp-4, csn-5, R12E2.13, frg-1, mig-2, Y53F4B.14, Y54G2A.49, csc-1, lbp-1, epg-2, thn-1, Y110A2AL.3, Y51H7C.7, T26H5.4, bet-2, M02B7.2, K12H6.6, EEED8.15
